# Restless Legs Syndrome

Organism: Homo sapiens
Source: Harmonizome dataset CTD Gene-Disease Associations
Set type: disease
Association: gene-disease associations by manual literature curation
Measurement: association by literature curation

A central nervous system disease characterized by throbbing, pulling creeping or other unpleasant sensations in the legs and the irresistible urge to move them. (Human Disease Ontology, DOID_0050425)

Genes (33):
BTBD9, POMC, PTPRD, RLS3, RLS2, RLS1, RLS7, RLS6, RLS5, MEIS1, RLS4, TF, DRD2, PRL, CYP2D6, DRD3, KCNJ3, KCNJ6, HTR2C, CYP3A4, SLC6A4, SLC22A2, CAT, HTR2A, KCNH2,
DRD1, KCNJ5, HMGCS1, BDNF, CYP2C19, ABCB1, DBH, MAPK3

Link: http://ctdbase.org/detail.go?type=disease&acc=MESH:D012148
